Disease: Kallmann syndrome
Species: Rattus norvegicus
Database: Alliance of Genome Resources disease annotations
Description: A hypogonadotropic hypogonadism with a defective sense of smell (anosmia or hyposmia).
Identifier: DOID:3614
Synonyms: anosmic hypogonadism; anosmic hypogonadisms; anosmic idiopathic hypogonadotropic hypogonadism; De Morsier-Kallman's syndrome; dysplasia olfactogenitalis of De Morsier; familial hypogonadism with anosmia
Parent terms: is a hypogonadotropic hypogonadism; is a syndrome; is a genetic disease; is a 46, XY Disorders of Sex Development
Child terms with annotated genes: hypogonadotropic hypogonadism 4 with or without anosmia (1); hypogonadotropic hypogonadism 2 with or without anosmia (1); hypogonadotropic hypogonadism 3 with or without anosmia (1); hypogonadotropic hypogonadism 1 with or without anosmia (1)
Evidence codes: IEA electronic annotation

Associated genes (4):
- Fgfr1 (Fibroblast growth factor receptor 1): implicated via orthology, IEA based on FGFR1 (Hsa)
- Sox10 (SRY-box transcription factor 10): implicated via orthology, IEA based on SOX10 (Hsa), Sox10 (Mmu)
- Wdr11 (WD repeat domain 11): implicated via orthology, IEA based on Wdr11 (Mmu)
- Nsmf (NMDA receptor synaptonuclear signaling and neuronal migration factor): implicated via orthology, IEA based on Nsmf (Mmu)

Further genes annotated to more specific terms (3):
- Prok2 (prokineticin 2)
- Prokr2 (prokineticin receptor 2)
- Wfdc17 (WAP four-disulfide core domain 17)
